Activation of RAC1 downstream of NMDARs
Homo sapiens, Harmonizome dataset Reactome Pathways 2024

Link: https://reactome.org/PathwayBrowser/#/R-HSA-9619229
Set type: pathway
Association: protein-pathway associations from curated pathways
Measurement: association by literature curation

Genes (7):
ARHGEF7, CALM1, CAMK1, CAMKK1, CAMKK2, GIT1, RAC1
